# Osteoarthritis, Knee

Organism: Homo sapiens
Source: Enrichr library DisGeNET
Set type: genes associated with a disease
Resource: https://www.disgenet.org

Genes (92):
- MMP3 (matrix metallopeptidase 3)
- GLIS3 (GLIS family zinc finger 3)
- MT-CO2 (mitochondrially encoded cytochrome c oxidase II)
- COL9A2 (collagen type IX alpha 2 chain)
- THRSP (thyroid hormone responsive)
- ANKRD6 (ankyrin repeat domain 6)
- HFE (homeostatic iron regulator)
- ZNF410 (zinc finger protein 410)
- TLR3 (toll like receptor 3)
- BTNL2 (butyrophilin like 2)
- SERPINE1 (serpin family E member 1)
- TNF (tumor necrosis factor)
- EPAS1 (endothelial PAS domain protein 1)
- TGFB1 (transforming growth factor beta 1)
- TNFRSF1B (TNF receptor superfamily member 1B)
- SLC22A3 (solute carrier family 22 member 3)
- ALDH1A2 (aldehyde dehydrogenase 1 family member A2)
- POU5F1 (POU class 5 homeobox 1)
- TNFAIP6 (TNF alpha induced protein 6)
- RNF32-DT (RNF32 divergent transcript)
- TNFSF11 (TNF superfamily member 11)
- BCL9 (BCL9 transcription coactivator)
- ESR1 (estrogen receptor 1)
- IL1RN (interleukin 1 receptor antagonist)
- COMP (cartilage oligomeric matrix protein)
- TNFRSF11B (TNF receptor superfamily member 11b)
- BMP5 (bone morphogenetic protein 5)
- TAC1 (tachykinin precursor 1)
- KHDRBS1 (KH RNA binding domain containing, signal transduction associated 1)
- SFRP1 (secreted frizzled related protein 1)
- RHOB (ras homolog family member B)
- BAG6 (BAG cochaperone 6)
- ACAN (aggrecan)
- TGFBR1 (transforming growth factor beta receptor 1)
- D1S111 (Minisatellite 33.6)
- KL (klotho)
- TACR1 (tachykinin receptor 1)
- TNFRSF1A (TNF receptor superfamily member 1A)
- LRCH1 (leucine rich repeats and calponin homology domain containing 1)
- COL6A4P1 (collagen type VI alpha 4 pseudogene 1)
- ACE (angiotensin I converting enzyme)
- IL18 (interleukin 18)
- TGFA (transforming growth factor alpha)
- SMAD3 (SMAD family member 3)
- PRG4 (proteoglycan 4)
- MAGI1 (membrane associated guanylate kinase, WW and PDZ domain containing 1)
- MIR223 (microRNA 223)
- MIR155 (microRNA 155)
- TCP1 (t-complex 1)
- TLR2 (toll like receptor 2)
- PTGS2 (prostaglandin-endoperoxide synthase 2)
- IL6 (interleukin 6)
- IL16 (interleukin 16)
- ASPN (asporin)
- CALCA (calcitonin related polypeptide alpha)
- VDR (vitamin D receptor)
- PITX1 (paired like homeodomain 1)
- PLAU (plasminogen activator, urokinase)
- PCSK6 (proprotein convertase subtilisin/kexin type 6)
- TRPV1 (transient receptor potential cation channel subfamily V member 1)
- SOST (sclerostin)
- MIR21 (microRNA 21)
- PON1 (paraoxonase 1)
- NME8 (NME/NM23 family member 8)
- AR (androgen receptor)
- BUD31 (BUD31 spliceosome associated protein)
- PPARA (peroxisome proliferator activated receptor alpha)
- SOCS3 (suppressor of cytokine signaling 3)
- LPAR1 (lysophosphatidic acid receptor 1)
- BDKRB2 (bradykinin receptor B2)
- IL1A (interleukin 1 alpha)
- MMP1 (matrix metallopeptidase 1)
- MMP2 (matrix metallopeptidase 2)
- TLR9 (toll like receptor 9)
- CCR2 (C-C motif chemokine receptor 2)
- TENT5A (terminal nucleotidyltransferase 5A)
- MMP9 (matrix metallopeptidase 9)
- AGER (advanced glycosylation end-product specific receptor)
- CD40 (CD40 molecule)
- GDF5 (growth differentiation factor 5)
- CDX2 (caudal type homeobox 2)
- COL6A4P2 (collagen type VI alpha 4 pseudogene 2)
- MAPK8 (mitogen-activated protein kinase 8)
- PDE3B (phosphodiesterase 3B)
- MOK (MOK protein kinase)
- IL1B (interleukin 1 beta)
- NFKB1 (nuclear factor kappa B subunit 1)
- PCYT1A (phosphate cytidylyltransferase 1A, choline)
- XCL2 (X-C motif chemokine ligand 2)
- PEPD (peptidase D)
- COL2A1 (collagen type II alpha 1 chain)
- ADAM12 (ADAM metallopeptidase domain 12)
